ZNF286A (zinc finger protein 286A)
Homo sapiens, ChEA3 tissue library, ovary

Content: genes co-expressed with the factor in samples of this tissue

Co-expressed genes (300):
RPS8P3, ANKRD13C, ADAM21P1, EEF1A1P22, CTD-3035D6.1, RPS27AP2, NANOGNBP3, DPH3P2, DOCK11P1, DDX31, RPS20P24, AC008746.5, AC004893.10, EEF1A1P15, ZNF807P, GS1-44D20.1, RP5-827C21.1, PAIP1P1, RP11-506B6.7, FKBP14, OR52X1P, ZNF326, GLRA3, MYCT1, RP11-211N8.3,
NPM1P26, DHX9P1, CHEK1, FANCE, RPL13P4, CTD-2014B16.2, RP11-274J7.3, RP11-293A21.2, CTD-2540L5.9, SNX18P3, NPIPA8, METTL5, SETP4, RP11-416N13.1, RP4-575N6.2, GIN1, GAB3, NPIPA5, FTH1P23, FEM1AP4, RP11-388M20.7, PDE4DIPP4, PABPC1L2B, TTC29, TPST1,
SEC14L5, NOL12, PECR, SLC35G4, TUBGCP5, KAT2A, KCNQ5, RP11-578F21.3, SETD4, MTND2P12, MIOX, RPS6P25, EEF2KMT, PGAM4, GAPDHP40, MTCO3P22, GAPDHP46, ACBD4, CYP7B1, HNRNPA1P14, SDF2, ZNF415P1, HSP90AB3P, ATXN1, FOXI3,
RNF8, RBM11, RPL23AP36, P2RX3, SHC3, TRIM13, RALGAPA1P1, GS1-124K5.12, MAST1, TMEM256-PLSCR3, POU6F1, RP11-390M11.1, FDPSP7, TRNT1, PRXL2C, CALML4, GDF9, EEF1A1P27, MRPL45, KRT18P31, DEMA1, SERINC4, LAGE3P1, HOGA1, ZNF267,
ZBTB35, DENND2D, GTF3C2, KHDRBS3, JOSD1, C6orf118, AC003002.6, FBXO15, SMIM7, RP4-730K3.3, MTMR14, SNX7, RPL7P41, SUCLG2P2, SPDYE9, ZWILCH, RPL5P4, CRYGN, AMN1, PIGH, TM4SF20, RPL3P7, RALGAPA2, CFAP46, RP11-176H8.1,
WASHC3, B9D1, CTD-2521M24.4, RABL2A, ERFE, DOK2, EEF1A1P29, SH2D1B, SMIM10L1, GFRA2, KRT2, RP11-390P2.2, NDUFB4P11, IFT22, GPR108, FTH1P20, XRRA1, CLPX, RP11-989E6.13, ATP6V1G2, CIRBP, DUOX1, ZNF577, STEEP1, TMEM186,
NFKBIZ, NOL10, MTND6P3, TBC1D32, RBMXL1, SART3, BOLA2, KLF17P1, ZNF780A, SFXN4, EEPD1, NIPA1, PAEP, PODNL1, JPH2, KLHL20, MKRN5P, ARPC5L, SLC67A2, RNF122, LRRC38, FAN1, HSF2BP, MED18, SNAI1,
SAMD8, ZNF473, ZNF438, NDUFAF4, BBS1, TRIM71, SPDYE11, JKAMP, CHST5, ZNF821, SLC52A3, LINC00674, AAR2, EIF2S3, LRIG2, RPS11P6, EEF1A1P3, RP11-745O10.4, DNAJC12, CD300A, SMIM15, AF011889.5, PTDSS1, EEF1A1P30, DEAF1,
KIF19, MYL12A, SIGLEC15, RP11-483G21.3, RP11-302B13.5, EEF1A1P4, THAP5, ZBTB3, MUC6, LGMN, RFESD, SWAP70, CLCC1, HOPX, SMG9, RABGAP1L, ZNF347, TICAM2, RP11-92K2.2, RPF1, AC096579.13, CRLF2, BIVM, RP11-849H4.2, EMG1,
TTC31, RBBP5, MTO1, ACBD3, GPX1P1, PDHX, TBC1D8, KLHDC10, PLEKHA8, HAVCR2, TBK1, MCFD2, TREM2, FTLP3, SUZ12P1, KAT8, SPRING1, EEF1A1P19, UBL5, CORO2A, HTATIP2, EEF1A1P17, DDIT4L, PPOX, NRBF2,
DRAXIN, NEURL2, CENPQ, ICA1L, TLR5, AZI2, BLOC1S5, RP11-404P21.8, RHBDD1, USP43, MRPL32, BBOF1, NAB1, PIK3C2B, MPP1, GPRASP3, RP11-162G10.1, ZNF555, CMKLR1, RP11-510I21.1, DNAJC22, FEM1C, SEC22C, SPDYE10, RIPK4,
CSRP2, FAM32A, BCLAF3, SPECC1, ASB11, BIN3, GAPDHP38, RP1-179P9.3, LRRC2, ZNF665, XPNPEP1, ZNF197, OR7E14P, AP000295.9, DIAPH1, KIAA1755, TMTC3, PRORSD1P, FASLG, ZNF3, ZNF683, WDR20, ZBTB39, TBC1D3JP, PFKM
